# RFXANK (regulatory factor X associated ankyrin containing protein)

Organism: Homo sapiens
Source: TransmiR v3, ChIP-seq

Level 1: binding at a predicted promoter (9):
hsa-mir-10393, hsa-mir-12136, hsa-mir-185, hsa-mir-22, hsa-mir-3158-1, hsa-mir-4442, hsa-mir-4793, hsa-mir-640, hsa-mir-7-3

Level 2: binding at a promoter supported by high-throughput data (10):
- hsa-mir-101-2
- hsa-mir-1180
- hsa-mir-3153
- hsa-mir-3165
- hsa-mir-4485
- hsa-mir-4680
- hsa-mir-4800
- hsa-mir-6501
- hsa-mir-6891
- hsa-mir-7706
